Disease: Joubert syndrome 7
Species: Xenopus laevis
Database: Alliance of Genome Resources disease annotations
Description: A Joubert syndrome that has material basis in mutation in the RPGRIP1L gene on chromosome 16q12.2.
Identifier: DOID:0111002
Synonyms: JBTS7
Parent terms: is a Joubert syndrome; is a intellectual disability; is a ocular motility disease; is a cystic kidney disease; is a Ataxia
Evidence codes: IEA electronic annotation

Associated genes (1):
- rpgrip1l.L (RPGRIP1-like L homeolog): implicated via orthology, IEA based on RPGRIP1L (Hsa)
